Organism: Bos taurus
Source: Gene Ontology annotations
Aspect: molecular function
Evidence codes: IEA electronic annotation; ISS sequence or structural similarity

Genes annotated directly (4):
- PEX19 (peroxisomal biogenesis factor 19): enables, IEA
- PEX5 (peroxisomal biogenesis factor 5): enables, ISS; IEA
- PEX5L (peroxisomal biogenesis factor 5 like): enables, IEA
- PEX7 (peroxisomal biogenesis factor 7): enables, IEA

GO term: peroxisome signal sequence receptor activity
Binding to a peroxisomal targeting sequence, a short stretch of amino acids found in a protein that acts as a signal to localize the protein to the peroxisome.
Identifier: GO:0000268
Synonyms: PTS receptor
Parent terms: is a signal sequence receptor activity
